THAP1 (THAP domain containing 1)
Homo sapiens, ChEA3 tissue library, osteoblast

Content: genes co-expressed with the factor in samples of this tissue

Co-expressed genes (300):
THAP2, PPIL4, TRMT10A, C2orf76, TMCO1, TCEAL8, IER3IP1, UQCC6, DAD1, MED7, PUS3, NIPA1, CTD-2021K4.1, C1D, ERGIC2, SPRYD7, AP003419.11, SNRNP27, RPL12P42, TSTD3P, GSKIP, DNAJC25-GNG10, KRCC1, BTF3L4P2, RLIG1,
DUS4L, PEX7, GTF2B, RBM4B, C18ORF21, SUPT3H, EBAG9, FABP5P7, TRA2A, RP11-134F2.8, METTL18, SNX3, OR7E38P, PIP4P2, SNHG33, HPF1, AFP, DYRK4, TRMT1L, MBIP, RPF2, YIPF1, RABIF, ABHD10, MTX2,
ARV1, CCL26, GIN1, GGACT, UPRT, BET1, FAM174A, PRPF18, RP11-302B13.5, PDCD10, AP3S1, ZNF830, KRT10-AS1, ST20, NDUFAF1, BLZF1, LSM1, ACOT13, GLRX2, LYRM1, OSTC, NDUFAF4, RPL23AP7, UBE2V2, ATP6V1G1,
GPATCH11, RAP1A, TYRP1, IKBIP, PPP1R36, TCN1, NBDY, TENT4B, POLR3F, CEP15, BUD31, TIPRL, RP11-83M16.1, TM2D2, OPRPN, BCAP29, LZIC, COX20, TAF12, TERF2IP, SELENOT, MSL3B, ARL1, RP11-241F15.1, DCPH1,
GOLGA7, CTA-242H14.1, DCTN6, INTS13, PELI1, STYXL1, RPF1, ZCWPW2, ZUP1, ZNF138, ATP6V1D, RPL17-C18orf32, RP11-81A22.5, ACTR6, COMMD8, GTF2E2, NFE2L3P1, DNAJC25, DERL2, TVP23B, COX19, RPL35P5, LAMTOR3, CALHM6, GPR180,
RAB5A, DPH3, RP11-851M3.1, PAX6, GET1, DRD5, KCNE2, RAB4A, AC004057.1, TMEM230, AC009506.2, FGFR1OP2, TXNDC15, NOX1, MGST3, ORC5, COX20P1, SPAG1, ICAM3, RP1-59B16.1, NIFK, BCDIN3D, RP11-432M8.10, UCHL3, IFT43,
PRLHR, MSANTD3-TMEFF1, TRAPPC6B, C10orf88, DESI1, PDSS2, HSD3B1, NANOS3, TMEM191A, PMS2P1, ETFRF1, RP11-83J16.1, XRCC4, RCAN1, SEC63P2, ALG5, C1orf50, ABITRAM, RP11-108M9.5, ZNF877P, INKA1, MTIF3, FRG1CP, DCAF13, HNRNPA1P35,
RIC8B, RP11-345J4.3, ESD, RTL4, RP3-426I6.2, RPSAP9, TBP, RP11-298I3.5, MNAT1, ERO1B, EPCAM, RPL12P16, RBM18, PIGH, MRPL15P1, SEMG2, RP11-885L14.1, THOC7, RALYL, ING2, RP4-539M6.18, LUZP6, PSMD12, RP11-1281K21.1, SFT2D1,
RP11-34P1.2, ZBED8, RP11-210H10__A.1, OST4, TXNDC9, SUMO2P17, POTEM, PNLIPRP2, RHEB, RPL13AP5, PIGU, RP3-425P12.4, RP11-128B16.5, MEMO1, RPS23P1, EIF2S2, CA5BP1, DNAJB5P1, S1PR4, ACTR3BP2, SRP54-AS1, SLX4IP, EEF1DP4, MTATP6P9, RP11-716D19.1,
TRAPPC2B, TEFM, KRT126P, HDHD2, CRADD, DNAJC24, PRYP3, CDK2AP1, KRTAP4-4, RP11-157G21.2, MED18, RP11-432M8.9, TMED7-TICAM2, SLC22A9, RNASE13, C7orf33, CFAP141, OR10J3, FAM177A1, DEFB118, OR7C2, RP1-223H12.5, AC006335.11, GAB3, UGP2,
MED10, BNIP3P27, HDAC8, RP11-492M23.2, NPAP1P2, LRIF1, MTND2P8, ZNF222, RPS24P8, AIMP1, KCMF1, ZNF101P1, CLK3P2, AC006326.3, GU182352.1, FKBP4P6, RP11-404F10.5, SYCE3, RP11-38C17.1, TRMT10C, RP11-643G16.3, GPR149, RP11-134L4.2, RP11-263C16.2, OR6C64P,
RP1-101K10.4, APOM, PLA2G1B, IGHD, RP11-427E4.1, OR4A5, CHCHD4P4, FAM24A, SLC25A14, RP11-247I13.6, RPA2P2, ZFAND2A, RP11-662I13.1, AC010150.1, HNRNPH1P2, RPSA2, RP11-229C3.4, UGT1A10, AC009541.1, AF228730.5, DHFRP2, KRT18P43, RP11-399L7.3, RP11-463J7.3, RPSAP65
